GO term: positive regulation of adaptive immune response based on somatic recombination of immune receptors built from immunoglobulin superfamily domains
Species: Mus musculus
Database: Gene Ontology annotations
Description: Any process that activates or increases the frequency, rate, or extent of an adaptive immune response based on somatic recombination of immune receptors built from immunoglobulin superfamily domains. An example of this process is found in the Gnathostomata.
Identifier: GO:0002824
Parent terms: is a positive regulation of adaptive immune response; is a regulation of adaptive immune response based on somatic recombination of immune receptors built from immunoglobulin superfamily domains
Regulates: positively regulates adaptive immune response based on somatic recombination of immune receptors built from immunoglobulin superfamily domains
Child terms with annotated genes: positive regulation of germinal center formation (5); positive regulation of tolerance induction dependent upon immune response (1); positive regulation of T cell mediated immunity (84); positive regulation of B cell mediated immunity (56); positive regulation of T-helper 1 type immune response (18); helper T cell enhancement of adaptive immune response (1); positive regulation of T-helper 17 type immune response (20)
Aspect: biological process
Evidence codes: IEA electronic annotation

Genes annotated directly (1):
- Malt1 (MALT1 paracaspase): involved in, IEA

Further genes annotated to more specific terms (159):
6030468B19Rik, Ada, Arid5a, Atad5, Azgp1, B2m, Brd2, Brd4, Btk, C3, Card9, Ccr2, Cd1d1, Cd226, Cd24a, Cd28, Cd4, Cd40, Cd55, Cd55b, Cd7, Cd81, Clcf1, Clec4n, Clec7a,
Cyrib, Dennd1b, Ep300, Exosc3, Exosc6, Fadd, Fbxo38, Fcer1a, Fcer1g, Fcer2a, Fcgr1, Fcgr3, Foxp3, Fzd5, Gata3, Gimap3, Gimap5, H2-D1, H2-DMa, H2-K1, H2-L, H2-M1, H2-M10.1, H2-M11, H2-M2,
H2-M3, H2-M9, H2-Q10, H2-Q6, H2-Q7, H2-Q8, H2-Q9, H2-T23, H2-T24, H2-T3, H2-T5, H60b, H60c, Hmces, Hpx, Hspa8, Hspd1, Ifng, Ighe, Ighg, Ighg1, Ighg2a, Ighg2b, Ighg2c, Ighg3,
Il12a, Il12b, Il12rb1, Il18, Il18r1, Il1b, Il1r1, Il2, Il23a, Il23r, Il27ra, Il4, Il6, Jak2, Klhl22, Kmt5b, Kmt5c, Lta, Mad2l2, Map3k7, Mir301, Mir326, Mlh1, Mr1, Msh2,
Nectin2, Nfkbid, Nfkbiz, Nlrp10, Nlrp3, Nmu, Nmur1, Nod2, Nsd2, Opa1, P2rx7, Pagr1a, Paxip1, Pla2g4a, Pms2, Pnp, Prkaa1, Prkcq, Prkcz, Ptprc, Pvr, Raet1a, Raet1b, Raet1c, Raet1d,
Raet1e, Rif1, Ripk2, Rsad2, Sash3, Sectm1a, Sectm1b, Shld1, Shld2, Shld3, Slamf1, Slc11a1, Slc22a13, Stat6, Stx7, Tap2, Tbx21, Tfrc, Tgfb1, Tnf, Tnfrsf13c, Tnfsf13, Tnfsf13b, Tnfsf4, Traf2,
Traf6, Trem2, Trp53bp1, Tyk2, Ufl1, Xcl1, Ywhag, Zbtb1, Zp3
